GO term: positive regulation of piRNA transcription
Species: Mus musculus
Database: Gene Ontology annotations
Description: Any process that increases the frequency, rate or extent of the synthesis of piRNA.
Identifier: GO:0140543
Parent terms: is a positive regulation of DNA-templated transcription; is a regulation of piRNA transcription
Regulates: positively regulates piRNA transcription
Aspect: biological process
Evidence codes: IDA direct assay

Genes annotated directly (1):
- Mybl1 (Myb proto-oncogene like 1): involved in, IDA PMID:23523368
